Organism: Homo sapiens
Source: CellMarker 2.0
Tissue: Large intestine
Condition: normal

Marker genes (113):
- SOX18 (SRY-box transcription factor 18): single-cell sequencing (PMID 29802404)
- MYCT1 (MYC target 1): single-cell sequencing (PMID 29802404)
- LRRC32 (leucine rich repeat containing 32): single-cell sequencing (PMID 29802404)
- NRP1 (neuropilin 1): single-cell sequencing (PMID 29802404)
- RRM2 (ribonucleotide reductase regulatory subunit M2): single-cell sequencing (PMID 29802404)
- CALCRL (calcitonin receptor like receptor): single-cell sequencing (PMID 29802404)
- GIMAP4 (GTPase, IMAP family member 4): single-cell sequencing (PMID 29802404)
- CLDN5 (claudin 5): single-cell sequencing (PMID 29802404)
- PECAM1 (platelet and endothelial cell adhesion molecule 1): single-cell sequencing (PMID 29802404)
- PIMREG (PICALM interacting mitotic regulator): reported as FAM64A; single-cell sequencing (PMID 29802404)
- PHF19 (PHD finger protein 19): single-cell sequencing (PMID 29802404)
- CENPF (centromere protein F): single-cell sequencing (PMID 29802404)
- DLGAP5 (DLG associated protein 5): single-cell sequencing (PMID 29802404)
- MMRN1 (multimerin 1): single-cell sequencing (PMID 29802404)
- HMCN1 (hemicentin 1): single-cell sequencing (PMID 29802404)
- CLEC14A (C-type lectin domain containing 14A): single-cell sequencing (PMID 29802404)
- INPP5D (inositol polyphosphate-5-phosphatase D): single-cell sequencing (PMID 29802404)
- MKI67 (marker of proliferation Ki-67): single-cell sequencing (PMID 29802404)
- TACC3 (transforming acidic coiled-coil containing protein 3): single-cell sequencing (PMID 29802404)
- H4C3 (H4 clustered histone 3): reported as HIST1H4C; single-cell sequencing (PMID 29802404)
- KIF20B (kinesin family member 20B): single-cell sequencing (PMID 29802404)
- LDB2 (LIM domain binding 2): single-cell sequencing (PMID 29802404)
- ROBO4 (roundabout guidance receptor 4): single-cell sequencing (PMID 29802404)
- EBF1 (EBF transcription factor 1): single-cell sequencing (PMID 29802404)
- TAL1 (TAL bHLH transcription factor 1, erythroid differentiation factor): single-cell sequencing (PMID 29802404)
- ENG (endoglin): single-cell sequencing (PMID 29802404)
- ESAM (endothelial cell adhesion molecule): single-cell sequencing (PMID 29802404)
- ARHGAP29 (Rho GTPase activating protein 29): single-cell sequencing (PMID 29802404)
- F2R (coagulation factor II thrombin receptor): single-cell sequencing (PMID 29802404)
- SLCO2A1 (solute carrier organic anion transporter family member 2A1): single-cell sequencing (PMID 29802404)
- JAM2 (junctional adhesion molecule 2): single-cell sequencing (PMID 29802404)
- BIRC5 (baculoviral IAP repeat containing 5): single-cell sequencing (PMID 29802404)
- CDKN3 (cyclin dependent kinase inhibitor 3): single-cell sequencing (PMID 29802404)
- TRAIP (TRAF interacting protein): single-cell sequencing (PMID 29802404)
- EGFL7 (EGF like domain multiple 7): single-cell sequencing (PMID 29802404)
- SHE (Src homology 2 domain containing E): single-cell sequencing (PMID 29802404)
- FOXC1 (forkhead box C1): single-cell sequencing (PMID 29802404)
- CD248 (CD248 molecule): single-cell sequencing (PMID 29802404)
- TFPI (tissue factor pathway inhibitor): single-cell sequencing (PMID 29802404)
- KDR (kinase insert domain receptor): single-cell sequencing (PMID 29802404)
- PODXL (podocalyxin like): single-cell sequencing (PMID 29802404)
- ECSCR (endothelial cell surface expressed chemotaxis and apoptosis regulator): single-cell sequencing (PMID 29802404)
- EMCN (endomucin): single-cell sequencing (PMID 29802404)
- TK1 (thymidine kinase 1): single-cell sequencing (PMID 29802404)
- PLVAP (plasmalemma vesicle associated protein): single-cell sequencing (PMID 29802404)
- NCAPD3 (non-SMC condensin II complex subunit D3): single-cell sequencing (PMID 29802404)
- CASP10 (caspase 10): single-cell sequencing (PMID 29802404)
- CLEC3B (C-type lectin domain family 3 member B): single-cell sequencing (PMID 29802404)
- APLNR (apelin receptor): single-cell sequencing (PMID 29802404)
- SERPINE2 (serpin family E member 2): single-cell sequencing (PMID 29802404)
- VWF (von Willebrand factor): single-cell sequencing (PMID 29802404)
- ASPM (assembly factor for spindle microtubules): single-cell sequencing (PMID 29802404)
- HIP1 (huntingtin interacting protein 1): single-cell sequencing (PMID 29802404)
- PTTG1 (PTTG1 regulator of sister chromatid separation, securin): single-cell sequencing (PMID 29802404)
- JAG2 (jagged canonical Notch ligand 2): single-cell sequencing (PMID 29802404)
- ERG (ETS transcription factor ERG): single-cell sequencing (PMID 29802404)
- PALMD (palmdelphin): single-cell sequencing (PMID 29802404)
- CDC20 (cell division cycle 20): single-cell sequencing (PMID 29802404)
- GNG11 (G protein subunit gamma 11): single-cell sequencing (PMID 29802404)
- HEG1 (heart development protein with EGF like domains 1): single-cell sequencing (PMID 29802404)
- MXD3 (MAX dimerization protein 3): single-cell sequencing (PMID 29802404)
- FZD4 (frizzled class receptor 4): single-cell sequencing (PMID 29802404)
- PCAT19 (prostate cancer associated transcript 19): single-cell sequencing (PMID 29802404)
- MMRN2 (multimerin 2): single-cell sequencing (PMID 29802404)
- CCNB1 (cyclin B1): single-cell sequencing (PMID 29802404)
- PRC1 (protein regulator of cytokinesis 1): single-cell sequencing (PMID 29802404)
- CDK1 (cyclin dependent kinase 1): single-cell sequencing (PMID 29802404)
- ADGRF5 (adhesion G protein-coupled receptor F5): single-cell sequencing (PMID 29802404)
- PTPRB (protein tyrosine phosphatase receptor type B): single-cell sequencing (PMID 29802404)
- CDH5 (cadherin 5): single-cell sequencing (PMID 29802404)
- TOP2A (DNA topoisomerase II alpha): single-cell sequencing (PMID 29802404)
- BGN (biglycan): single-cell sequencing (PMID 29802404)
- IQGAP3 (IQ motif containing GTPase activating protein 3): single-cell sequencing (PMID 29802404)
- CCNA2 (cyclin A2): single-cell sequencing (PMID 29802404)
- HYAL2 (hyaluronidase 2): single-cell sequencing (PMID 29802404)
- NOS3 (nitric oxide synthase 3): single-cell sequencing (PMID 29802404)
- FLT1 (fms related receptor tyrosine kinase 1): single-cell sequencing (PMID 29802404)
- RGCC (regulator of cell cycle): single-cell sequencing (PMID 29802404)
- NUSAP1 (nucleolar and spindle associated protein 1): single-cell sequencing (PMID 29802404)
- RAMP2 (receptor activity modifying protein 2): single-cell sequencing (PMID 29802404)
- UBE2T (ubiquitin conjugating enzyme E2 T): single-cell sequencing (PMID 29802404)
- CENPW (centromere protein W): single-cell sequencing (PMID 29802404)
- TSPAN7 (tetraspanin 7): single-cell sequencing (PMID 29802404)
- LOC100288911: single-cell sequencing (PMID 29802404)
- ANLN (anillin, actin binding protein): single-cell sequencing (PMID 29802404)
- KNSTRN (kinetochore localized astrin (SPAG5) binding protein): single-cell sequencing (PMID 29802404)
- ARHGEF6 (Rac/Cdc42 guanine nucleotide exchange factor 6): single-cell sequencing (PMID 29802404)
- RHOH (ras homolog family member H): single-cell sequencing (PMID 29802404)
- UBE2C (ubiquitin conjugating enzyme E2 C): single-cell sequencing (PMID 29802404)
- NRN1 (neuritin 1): single-cell sequencing (PMID 29802404)
- RAMP3 (receptor activity modifying protein 3): single-cell sequencing (PMID 29802404)
- LMCD1 (LIM and cysteine rich domains 1): single-cell sequencing (PMID 29802404)
- TIE1 (tyrosine kinase with immunoglobulin like and EGF like domains 1): single-cell sequencing (PMID 29802404)
- GIMAP7 (GTPase, IMAP family member 7): single-cell sequencing (PMID 29802404)
- AURKB (aurora kinase B): single-cell sequencing (PMID 29802404)
- ARAP3 (ArfGAP with RhoGAP domain, ankyrin repeat and PH domain 3): single-cell sequencing (PMID 29802404)
- CD93 (CD93 molecule): single-cell sequencing (PMID 29802404)
- FABP4 (fatty acid binding protein 4): single-cell sequencing (PMID 29802404)
- NUF2 (NUF2 component of NDC80 kinetochore complex): single-cell sequencing (PMID 29802404)
- ACVRL1 (activin A receptor like type 1): single-cell sequencing (PMID 29802404)
- DIPK2B (divergent protein kinase domain 2B): reported as CXorf36; single-cell sequencing (PMID 29802404)
- TM4SF1 (transmembrane 4 L six family member 1): single-cell sequencing (PMID 29802404)
- LRRC8C (leucine rich repeat containing 8 VRAC subunit C): single-cell sequencing (PMID 29802404)
- SEC14L1 (SEC14 like lipid binding 1): single-cell sequencing (PMID 29802404)
- HSPA12B (heat shock protein family A (Hsp70) member 12B): single-cell sequencing (PMID 29802404)
- CCNB2 (cyclin B2): single-cell sequencing (PMID 29802404)
- CD34 (CD34 molecule): single-cell sequencing (PMID 29802404)
- TPX2 (TPX2 microtubule nucleation factor): single-cell sequencing (PMID 29802404)
- NDC80 (NDC80 kinetochore complex component): single-cell sequencing (PMID 29802404)
- APOLD1 (apolipoprotein L domain containing 1): single-cell sequencing (PMID 29802404)
- CYYR1 (cysteine and tyrosine rich 1): single-cell sequencing (PMID 29802404)
- TROAP (trophinin associated protein): single-cell sequencing (PMID 29802404)
- GIMAP6 (GTPase, IMAP family member 6): single-cell sequencing (PMID 29802404)

Cell type: MKI67+ progenitor cell, Large intestine
Papers: Tracing the temporal-spatial transcriptome landscapes of the human fetal digestive tract using single-cell RNA-sequencing. Nature cell biology 2018 (PMID 29802404)
